# adult feeding behavior

Organism: Homo sapiens
Source: Harmonizome dataset GO Biological Process Annotations 2015
Set type: biological process

Feeding behavior in a fully developed and mature organism. (Gene Ontology, GO_0008343)

Genes (10):
NPY ASIP DMBX1 BRS3 GHRL CARTPT AGRP LEP USP46 GHSR

Link: http://amigo.geneontology.org/amigo/term/GO:0008343
